Organism: Homo sapiens
Source: Harmonizome dataset COSMIC Cell Line Gene CNV Profiles
Set type: cell line
Association: gene-cell line associations by copy number variation of gene across cell lines
Measurement: copy number variation by microarray

Low copy number (23):
- FAM133A (family with sequence similarity 133 member A)
- C9orf72 (C9orf72-SMCR8 complex subunit)
- IFNK (interferon kappa)
- EQTN (equatorin)
- MOB3B (MOB kinase activator 3B)
- REXO6P (RNA exonuclease 6, pseudogene)
- LRRC19 (leucine rich repeat containing 19)
- TEK (TEK receptor tyrosine kinase)
- CAAP1 (caspase activity and apoptosis inhibitor 1)
- PLAA (phospholipase A2 activating protein)
- IFT74 (intraflagellar transport 74)
- LINGO2 (leucine rich repeat and Ig domain containing 2)
- LOC100506422
- TUSC1 (tumor suppressor candidate 1)
- IZUMO3 (IZUMO family member 3)
- ELAVL2 (ELAV like RNA binding protein 2)
- KLHL9 (kelch like family member 9)
- IFNA6 (interferon alpha 6)
- IFNA13 (interferon alpha 13)
- IFNA2 (interferon alpha 2)
- IFNA8 (interferon alpha 8)
- IFNA1 (interferon alpha 1)
- IFNE (interferon epsilon)

Gene set: H2795
cell line derived from -666 (Catalogue of Somatic Mutations In Cancer)
